Organism: Homo sapiens
Source: Rat Genome Database disease ontology annotations
Evidence codes: IEP expression pattern; IMP mutant phenotype; ISO sequence orthology

Genes annotated directly (8):
- EGF (epidermal growth factor): IEP PMID:19357719
- AGTR1 (angiotensin II receptor type 1): ISO PMID:2
- HP (haptoglobin): IEP PMID:19279121
- NOTCH4 (notch receptor 4): IEP PMID:20706108
- AGTR2 (angiotensin II receptor type 2): ISO PMID:2
- NPHS1 (NPHS1 adhesion molecule, nephrin): treatment, ISO PMID:17229913; ISO PMID:19188342
- MTOR (mechanistic target of rapamycin kinase): IMP PMID:23678040; ISO PMID:23678040
- MYH9 (myosin heavy chain 9): IEP PMID:22313957

Disease: AIDS-Associated Nephropathy
Renal syndrome in human immunodeficiency virus-infected patients characterized by nephrotic syndrome, severe proteinuria, focal and segmental glomerulosclerosis with distinctive tubular and interstitial changes, enlarged kidneys, and peculiar tubuloreticular structures. The syndrome is distinct from heroin-associated nephropathy as well as other forms of kidney disease seen in HIV-infected patients.
Identifier: DOID:9008782
Synonyms: AIDS Associated Nephropathies; AIDS Nephropathies; AIDS Nephropathy; HIV Associated Nephropathies; HIV Associated Nephropathy; HIV Related Nephropathies
Parent terms: is a kidney disease; is a acquired immunodeficiency syndrome
